positive regulation of establishment of protein localization (GO:1904951)
Homo sapiens, miEAA, GO Annotations indirect mature

microRNAs (136):
hsa-let-7a-5p, hsa-let-7b-5p, hsa-let-7c-5p, hsa-let-7d-5p, hsa-let-7e-5p, hsa-let-7f-5p, hsa-let-7g-5p, hsa-let-7i-5p, hsa-miR-1-3p, hsa-miR-1183, hsa-miR-1233-5p, hsa-miR-1236-3p, hsa-miR-1278, hsa-miR-135a-5p, hsa-miR-135b-5p, hsa-miR-142-5p, hsa-miR-150-5p, hsa-miR-15a-5p, hsa-miR-16-5p, hsa-miR-185-5p, hsa-miR-192-5p, hsa-miR-193b-3p, hsa-miR-196a-5p, hsa-miR-197-3p, hsa-miR-1976,
hsa-miR-199a-5p, hsa-miR-199b-5p, hsa-miR-20a-5p, hsa-miR-215-5p, hsa-miR-216b-3p, hsa-miR-2681-3p, hsa-miR-30c-1-3p, hsa-miR-30c-2-3p, hsa-miR-3156-5p, hsa-miR-3160-5p, hsa-miR-329-3p, hsa-miR-335-5p, hsa-miR-34a-5p, hsa-miR-361-3p, hsa-miR-362-3p, hsa-miR-3652, hsa-miR-3657, hsa-miR-3671, hsa-miR-3912-5p, hsa-miR-3927-3p, hsa-miR-3941, hsa-miR-412-3p, hsa-miR-4257, hsa-miR-4279, hsa-miR-4302,
hsa-miR-4430, hsa-miR-4458, hsa-miR-4477a, hsa-miR-4500, hsa-miR-4505, hsa-miR-4643, hsa-miR-4648, hsa-miR-4650-3p, hsa-miR-4654, hsa-miR-466, hsa-miR-4669, hsa-miR-4699-3p, hsa-miR-4716-5p, hsa-miR-4722-3p, hsa-miR-4726-3p, hsa-miR-4753-3p, hsa-miR-4768-5p, hsa-miR-4769-5p, hsa-miR-4789-3p, hsa-miR-4789-5p, hsa-miR-495-3p, hsa-miR-497-3p, hsa-miR-5010-3p, hsa-miR-5089-5p, hsa-miR-548a-5p,
hsa-miR-548aa, hsa-miR-548ab, hsa-miR-548ad-5p, hsa-miR-548ae-5p, hsa-miR-548ak, hsa-miR-548am-5p, hsa-miR-548ap-3p, hsa-miR-548ap-5p, hsa-miR-548aq-5p, hsa-miR-548ar-5p, hsa-miR-548as-3p, hsa-miR-548as-5p, hsa-miR-548at-3p, hsa-miR-548au-5p, hsa-miR-548av-5p, hsa-miR-548ay-3p, hsa-miR-548ay-5p, hsa-miR-548b-5p, hsa-miR-548bb-5p, hsa-miR-548c-5p, hsa-miR-548d-5p, hsa-miR-548h-5p, hsa-miR-548i, hsa-miR-548j-5p, hsa-miR-548k,
hsa-miR-548l, hsa-miR-548o-5p, hsa-miR-548t-3p, hsa-miR-548w, hsa-miR-548y, hsa-miR-551a, hsa-miR-5571-5p, hsa-miR-559, hsa-miR-5590-3p, hsa-miR-5692a, hsa-miR-5787, hsa-miR-592, hsa-miR-603, hsa-miR-619-5p, hsa-miR-6506-5p, hsa-miR-6507-5p, hsa-miR-6515-3p, hsa-miR-6727-3p, hsa-miR-6731-5p, hsa-miR-6747-3p, hsa-miR-6754-3p, hsa-miR-6778-3p, hsa-miR-6778-5p, hsa-miR-6788-5p, hsa-miR-6809-3p,
hsa-miR-6814-5p, hsa-miR-6831-5p, hsa-miR-6833-3p, hsa-miR-6837-3p, hsa-miR-6842-3p, hsa-miR-6878-5p, hsa-miR-8054, hsa-miR-8085, hsa-miR-8485, hsa-miR-96-3p, hsa-miR-98-5p
